GO term: cellular response to thyroid hormone stimulus
Species: Canis lupus familiaris
Database: Gene Ontology annotations
Description: A change in state or activity of a cell (in terms of movement, secretion, enzyme production, gene expression, etc.) as a result of a thyroid hormone stimulus.
Identifier: GO:0097067
Parent terms: is a cellular response to hormone stimulus; is a response to thyroid hormone
Aspect: biological process
Evidence codes: IBA biological aspect of ancestor; IEA electronic annotation

Genes annotated directly (4):
- CTSH (cathepsin H): involved in, IEA
- CTSS (cathepsin S): involved in, IEA
- BRD8 (bromodomain containing 8): involved in, IEA
- MED1 (mediator complex subunit 1): involved in, IBA; IEA
